Gene list: NCI-H1693
Species: Homo sapiens
Database: Harmonizome dataset Sanger Dependency Map Cancer Cell Line Proteomics
Description: cell line derived from Non-Small Cell Lung Carcinoma Metastasis (Cell Model Passports, SIDM00742)
Link: https://cellmodelpassports.sanger.ac.uk/passports/SIDM00742
Set type: cell line
Association: gene-cell line associations by differential expression of genes across cell lines
Measurement: protein expression by mass spectrometry

Higher abundance (99):
ACOT13 ANO6 AP1M1 APP ARFGAP1 ARHGAP8 ARL1 ARSB BAG6 BAZ1A BCAP31 CAST CCDC126 CD2BP2 CDCA5 CLTC CLTCL1 COMT CRKL DCAF16 ECHDC1 ERAP1 EZR FAM76A GM2A
GOPC GSE1 GSPT1 GXYLT1 HEXA HGFAC HSPA2 IGFBP3 JCAD JMJD7 KIF5B KRT80 LIMA1 LMAN2L LNPEP LOC105374691 LOC105377329 LYPLAL1 ME3 MED15 MEPCE MICB MIER1 MRPL52 MRPS6
MTPAP NOA1 NOL12 NOMO1 NPEPPS NYAP1 OFD1 ORC5 PDXP PLD3 PLSCR3 PNKD PPDPF PPTC7 PRKAA1 PSMD12 PSMD3 PTRH2 PTTG1IP RANBP1 REXO2 RNF167 RNF7 RTN3 SCPEP1
SDC4 SLC20A2 SLC34A2 SMG8 SNAP29 SPAG9 SRD5A3 SVIL TAGLN TMEM11 TMX3 TPM1 TRAPPC1 TRMT2A TUFT1 TWF1 TXNRD2 UBL4A UBL7 UQCC3 USP48 VDAC3 YJU2 ZNF593

Lower abundance (99):
- GGT7 (gamma-glutamyltransferase 7)
- RBM17 (RNA binding motif protein 17)
- ECI2 (enoyl-CoA delta isomerase 2)
- ANAPC5 (anaphase promoting complex subunit 5)
- ELMO2 (engulfment and cell motility 2)
- NUDT8 (nudix hydrolase 8)
- PROM2 (prominin 2)
- WIZ (WIZ zinc finger)
- USP15 (ubiquitin specific peptidase 15)
- GRAMD1C (GRAM domain containing 1C)
- LGALS8 (galectin 8)
- OSBPL3 (oxysterol binding protein like 3)
- FAM186A (family with sequence similarity 186 member A)
- EIF4ENIF1 (eukaryotic translation initiation factor 4E nuclear import factor 1)
- SOX6 (SRY-box transcription factor 6)
- RWDD3 (RWD domain containing 3)
- QSOX2 (quiescin sulfhydryl oxidase 2)
- FREM3 (FRAS1 related extracellular matrix 3)
- OSBPL8 (oxysterol binding protein like 8)
- AFG2B (AAA ATPase AFG2B)
- STXBP4 (syntaxin binding protein 4)
- ISOC2 (isochorismatase domain containing 2)
- PEX16 (peroxisomal biogenesis factor 16)
- C8orf33 (chromosome 8 open reading frame 33)
- NCBP2 (nuclear cap binding protein subunit 2)
- CHD8 (chromodomain helicase DNA binding protein 8)
- ECH1 (enoyl-CoA hydratase 1)
- ACOT1 (acyl-CoA thioesterase 1)
- UPF3B (UPF3B regulator of nonsense mediated mRNA decay)
- FH (fumarate hydratase)
- S100A6 (S100 calcium binding protein A6)
- SPDL1 (spindle apparatus coiled-coil protein 1)
- TRIM56 (tripartite motif containing 56)
- PHRF1 (PHD and ring finger domains 1)
- SCAF1 (SR-related CTD associated factor 1)
- SLC19A1 (solute carrier family 19 member 1)
- STRN4 (striatin 4)
- WIPF1 (WAS/WASL interacting protein family member 1)
- PIP4K2A (phosphatidylinositol-5-phosphate 4-kinase type 2 alpha)
- AKAP17A (A-kinase anchoring protein 17A)
- RHOD (ras homolog family member D)
- SNAP25 (synaptosome associated protein 25)
- RBM15 (RNA binding motif protein 15)
- PMM2 (phosphomannomutase 2)
- IFT122 (intraflagellar transport 122)
- ATP13A3 (ATPase 13A3)
- PTER (phosphotriesterase related)
- LOC105375484 (uncharacterized LOC105375484)
- RPS6KA3 (ribosomal protein S6 kinase A3)
- BGN (biglycan)
- GPATCH8 (G-patch domain containing 8)
- APPL1 (adaptor protein, phosphotyrosine interacting with PH domain and leucine zipper 1)
- MYOG (myogenin)
- NUDT19 (nudix hydrolase 19)
- RP2 (RP2 activator of ARL3 GTPase)
- SDK1 (sidekick cell adhesion molecule 1)
- ZBTB32 (zinc finger and BTB domain containing 32)
- HOMER3 (homer scaffold protein 3)
- KIF13A (kinesin family member 13A)
- IFI16 (interferon gamma inducible protein 16)
- TMEM192 (transmembrane protein 192)
- DPP6 (dipeptidyl peptidase like 6)
- DUS2 (dihydrouridine synthase 2)
- NCOR2 (nuclear receptor corepressor 2)
- HOXC10 (homeobox C10)
- ANAPC16 (anaphase promoting complex subunit 16)
- PRR3 (proline rich 3)
- SPG7 (SPG7 matrix AAA peptidase subunit, paraplegin)
- PLEKHG4B (pleckstrin homology and RhoGEF domain containing G4B)
- MAP2K6 (mitogen-activated protein kinase kinase 6)
- B3GALT6 (beta-1,3-galactosyltransferase 6)
- KNOP1 (lysine rich nucleolar protein 1)
- BCR (BCR activator of RhoGEF and GTPase)
- TACC2 (transforming acidic coiled-coil containing protein 2)
- U2SURP (U2 snRNP associated SURP domain containing)
- SH3RF1 (SH3 domain containing ring finger 1)
- GNPAT (glyceronephosphate O-acyltransferase)
- IPO8 (importin 8)
- LOC101927523
- GATAD2A (GATA zinc finger domain containing 2A)
- LEMD3 (LEM domain containing 3)
- ATP1A1 (ATPase Na+/K+ transporting subunit alpha 1)
- NR0B1 (nuclear receptor subfamily 0 group B member 1)
- CLDN7 (claudin 7)
- STRIP1 (striatin interacting protein 1)
- WDFY1 (WD repeat and FYVE domain containing 1)
- CHERP (calcium homeostasis endoplasmic reticulum protein)
- GSTM3 (glutathione S-transferase mu 3)
- DCAKD (dephospho-CoA kinase domain containing)
- RAB43 (RAB43, member RAS oncogene family)
- HBS1L (HBS1 like translational GTPase)
- TIMELESS (timeless circadian regulator)
- TUBA4A (tubulin alpha 4a)
- PDK3 (pyruvate dehydrogenase kinase 3)
- YIF1B (Yip1 interacting factor homolog B, membrane trafficking protein)
- TRABD (TraB domain containing)
- ANKRD28 (ankyrin repeat domain 28)
- CEPT1 (choline/ethanolamine phosphotransferase 1)
- TSC22D3 (TSC22 domain family member 3)
